Gene set: PMC7401609 F4
Species: Homo sapiens
Database: Enrichr library PFOCR Pathways 2023
Study: PMC7401609
Set type: genes read from a pathway figure of a published paper
Resource: https://pfocr.wikipathways.org/

Genes (9):
ACOX3, PFKFB3, ACAD9, SLC2A4, PFKFB4, ACOT8, SREBF1, CAB39L, LEP
